# adult-onset foveomacular vitelliform dystrophy

Organism: Homo sapiens
Source: GenCC gene-disease validity submissions

Genes (4):
- BEST1 (bestrophin 1): supportive (autosomal dominant, Orphanet) PMID:10854112
- IMPG2 (interphotoreceptor matrix proteoglycan 2): supportive (autosomal dominant, Orphanet) PMID:25085631
- PRPH2 (peripherin 2): supportive (autosomal dominant, Orphanet) PMID:9338584 PMID:10854112
- IMPG1 (interphotoreceptor matrix proteoglycan 1): supportive (autosomal dominant, Orphanet) PMID:23993198

Identifier: MONDO:0011979
